GO term: protein import into mitochondrial matrix
Species: Rattus norvegicus
Database: Gene Ontology annotations
Description: The import of proteins with mitochondrial targeting sequence from the cytosol across the mitochondrial outer and inner membranes into the matrix via TOM-TIM23-PAM.
Identifier: GO:0030150
Synonyms: mitochondrial matrix protein import; protein transport into mitochondrial matrix; TOM-TIM23-PAM presequence matrix import pathway
Parent terms: is a protein transmembrane import into intracellular organelle; is a protein localization to mitochondrion; is a import into the mitochondrion; is a mitochondrial protein import pathway
Aspect: biological process
Evidence codes: IBA biological aspect of ancestor; IDA direct assay; IEA electronic annotation; IMP mutant phenotype; ISO sequence orthology; ISS sequence or structural similarity

Genes annotated directly (13):
- Grpel2 (GrpE-like 2, mitochondrial): involved in, IBA; ISO
- Hsp90aa1 (heat shock protein 90 alpha family class A member 1): involved in, IEA; ISO
- Hspa4 (heat shock protein family A (Hsp70) member 4): involved in, ISO
- Pam16 (presequence translocase associated motor 16): involved in, IEA; ISO
- Samm50 (SAMM50 sorting and assembly machinery component): involved in, ISO
- Timm21 (translocase of inner mitochondrial membrane 21): involved in, IEA; ISS; IBA; ISO
- Timm50 (translocase of inner mitochondrial membrane 50): involved in, IEA; ISO
- Tomm20 (translocase of outer mitochondrial membrane 20): involved in, IMP PMID:19401463; IEA; ISS; IBA; 1 more
- Tomm22 (translocase of outer mitochondrial membrane 22): involved in, IMP PMID:19401463; IBA; ISO
- Tomm34 (translocase of outer mitochondrial membrane 34): involved in, ISO
- Tomm40 (translocase of outer mitochondrial membrane 40): involved in, IDA PMID:10980201; IMP PMID:15347672; IMP PMID:19401463; IEA; 2 more
- Tomm7 (translocase of outer mitochondrial membrane 7): involved in, IEA
- Tomm70 (translocase of outer mitochondrial membrane 70): involved in, IMP PMID:19401463; IBA

Genes annotated directly: involved in, IBA (4):
Dnlz, Grpel1, Romo1, Timm17b

Genes annotated directly: involved in, IEA; IBA (5):
- Timm44 (translocase of inner mitochondrial membrane 44)
- Tomm20l (translocase of outer mitochondrial membrane 20 like)
- Tomm40l (translocase of outer mitochondrial membrane 40 like)
- Timm17a (translocase of inner mitochondrial membrane 17A)
- Timm23 (translocase of inner mitochondrial membrane 23)
